Disease: campomelic dysplasia
Species: Drosophila melanogaster
Database: Alliance of Genome Resources disease annotations
Description: An osteochondrodysplasia that has material basis in heterozygous mutation in the SOX9 gene on chromosome 17q24 and that is characterized by congenital shortness and bowing of long tubular bones, especially in the lower extremities, as well as by hypoplastic scapulae, narrow iliac wings, and nonmineralized thoracic pedicles.
Identifier: DOID:0050463
Synonyms: campomelic dwarfism; campomelic dysplasias; campomelic syndrome; campomelic syndromes; camptomelic dysplasia; CMD1
Parent terms: is a autosomal dominant disease; is a osteochondrodysplasia; is a Musculoskeletal Abnormalities
Evidence codes: IEA electronic annotation

Associated genes (1):
- Sox100B (Sox100B): implicated via orthology, IEA based on SOX9 (Hsa), Sox9 (Mmu), sox9a (Dre)
